anaerobic glycerol catabolic process
Escherichia coli K-12, Gene Ontology annotations

The anaerobic chemical reactions and pathways resulting in the breakdown of glycerol, yielding energy in the form of ATP.

Identifier: GO:0019588
Synonyms: glycerol fermentation
Parent terms: is a fermentation; is a glycerol catabolic process
Aspect: biological process
Evidence codes: IDA direct assay; IEA electronic annotation; IMP mutant phenotype

Genes annotated directly (3):
- gldA (L-1,2-propanediol dehydrogenase/glycerol dehydrogenase): acts upstream of or within, IMP PMID:18632294 | involved in, IEA
- hybA (hydrogenase 2): acts upstream of or within, IDA PMID:25368299
- dcuD (putative transporter DcuD): acts upstream of or within, IMP PMID:30862913
